Organism: Homo sapiens
Source: miEAA, NPInter mature

microRNAs (17):
hsa-miR-10a-3p hsa-miR-10b-3p hsa-miR-1197 hsa-miR-1306-3p hsa-miR-182-3p hsa-miR-196b-3p hsa-miR-216a-3p hsa-miR-301a-3p hsa-miR-301b-3p hsa-miR-3167 hsa-miR-346 hsa-miR-3529-5p hsa-miR-379-3p hsa-miR-4458 hsa-miR-4500 hsa-miR-532-3p hsa-miR-877-3p

microRNA set: AFG3L1P
